Organism: Homo sapiens
Source: ChEA3 tissue library, osteoblast
Content: genes co-expressed with the factor in samples of this tissue

Co-expressed genes (300):
FAAP20, CDK11B, GPS2, PSPN, RPLP1, PELP1, GRAP2, TIPE1, SLC12A5, P2RX5-TAX1BP3, MYOZ3, STAP2, NFKBIB, VASH1, RBM38, SEMA6B, ZNF205, CD33, MRPS5, C15orf40, TAF15, CA11, GNL1, CENPB, ZSCAN22,
MAP3K15, ATP5F1D, MED15P9, SBK1, GGA2, AC110926.4, TAF3, MAGIX, SYTL1, SHE, GNG4, ARL5C, ZNF707, HIRIP3, TSLIG3C, UBALD2, PABIR3, RPL27A, CTD-3088G3.8, PCDH11Y, MYH16, ZSWIM9, VSIG1, TMEM105, KIF5A,
CHGB, NOP53, SNX8, CHAF1A, ZNF90, CEACAM1, AQP6, HMCN2, PALM3, HAP1, ADIPOQ, SHF, PLEKHA4, SH2D3A, ASPHD1, RPL28, DHODH, CREB3L3, DNAAF1, CCDC27, EEF1D, INGX, SCN2B, RPL13A, NDRG2,
SPIRE2, AL354828.2, RP11-566K19.12, MAST1, CEACAM22P, C1orf115, RPL12, CYP4B1, YBX3, ANP32B, STUM, RPL8, FAM74A4, CTC-539A10.7, FREM2, SLC9A4, CACNG8, RP11-814E24.1, PTPRT, ZIM3, PRSS27, RP11-483E23.2, DUX4L19, TLCD3B, PYHIN1,
DAND5, NDUFV3, C22orf46P, FBXW4, MGC2752, AFMID, ZAN, MFAP1, EIF4E1B, TRIM41, RPUSD3, RPS2, CDC42BPG, CDHR4, GDF11, LAIR1, NOTCH4, SLC52A1, NUDT16, IK, HNRNPA1P40, TINCR, ORC6, RPL10, RPS6P20,
YWHAQP5, RND2, RASAL1, TMEM266, C2CD3, HAMP, IGHVII-30-43, BCRP2, RP11-467J12.4, DLGAP3, HTR3E, C1orf35, THAP3, RP11-492D6.3, CTB-134H23.3, PADI4, CCL5, CDK11A, XKR4, LGALS9C, APOBEC3A, IL40, SLC34A1, MEFV, MYT1L,
MUC4, DPYSL5, RP11-804M7.1, CUX2, ACBD7, RIMS2, SLC22A20P, CH17-184J24.1, FAM153A, ATAD3C, ELAVL4, TUBD1, ITGAL, GSG1L, AC243687.1, TRIM26, CYTH4, RPL18A, CACNA1F, FBN3, BTNL9, C19orf47, RP11-216M21.1, RPLP2, RASGRP3,
SLC37A2, NFAM1, RPL15, MORN3, ACKR2, TMC6, RPL13, SLC36A2, C19orf25, AC019109.1, AGXT, TSR2, ARHGAP11B, MS4A4E, MED9, LLGL2, RNASE10, SLC68A1, CYP2B6, RP11-331G2.6, AL691477.1, SYP, RP11-2I17.1, TPSB2, FDXR,
PRAM1, SCN4A, KSR2, AC073065.3, SNX15, SPACA6, NECTIN4-AS1, HRG, HERC2P8, CES3, CARD11, SHC1P2, UBXN1, UPF3B, SVOPL, RP4-569D19.5, DCX, PGA3, ARHGAP11A, GFER, TRAK2, NSRP1, KIF1C, MDS2, PRSS40A,
GP2, SWSAP1, AL353898.1, DDX39AP1, CFAP74, SRMP1, RP11-192H23.4, ZSCAN5A, HLA-V, USP49, REXO1L1P, GNRHR2, RPLP0, RBM22P2, LRRTM4, SLA2, POU2AF1, CFAP92, AK7, DOCK8, PTAFR, CCR4, MAP4K1, LY6L, GFI1B,
EIF3H, CRX, CD34, FCAR, RPS8, H2BC26, GUCY2EP, HBG2, AOAH, FUT6, TCEANC2, HOXB13, RP11-10O17.1, RASSF3, PRND, DYDC1, MYADML, LAMC3, TRIM43, FAAP24, MUC2, TMC8, ZNF576, ONECUT1, MTND4P30,
DDX27, RPS6KA5, ADAD1, RP11-498E11.2, ZNF556, ETFB, RP11-294C11.10, HERC2P5, KLHL6, NXF2, RP11-153M7.3, NET1, SAG, AC092568.1, FAM32BP, KLK10, GUSBP3, RGS14, ADGRV1, OPN1LW, OR51C1, CTD-2521M24.4, CYSLTR1, RPS28, SLC4A5

Transcription factor: ZNF768 (zinc finger protein 768)
